Compound: PIRONETIN
Species: Homo sapiens
Database: Probes & Drugs

Targets (8):
- TUBA1A (tubulin alpha 1a): cellular pActivity 7.62
- TUBA1B (tubulin alpha 1b): cellular pActivity 7.62
- TUBA1C (tubulin alpha 1c): cellular pActivity 7.62
- TUBA3C (tubulin alpha 3c): cellular pActivity 7.62
- TUBA3E (tubulin alpha 3e): cellular pActivity 7.62
- TUBA4A (tubulin alpha 4a): cellular pActivity 7.62
- TUBA8 (tubulin alpha 8): cellular pActivity 7.62
- TUBAL3 (tubulin alpha like 3): cellular pActivity 7.62
